GO term: positive regulation of central B cell tolerance induction
Species: Macaca mulatta
Database: Gene Ontology annotations
Description: Any process that activates or increases the frequency, rate, or extent of central B cell tolerance induction.
Identifier: GO:0002897
Synonyms: up regulation of central B cell tolerance induction; up-regulation of central B cell tolerance induction; upregulation of central B cell tolerance induction
Parent terms: is a positive regulation of central tolerance induction; is a positive regulation of B cell tolerance induction; is a regulation of central B cell tolerance induction
Regulates: positively regulates central B cell tolerance induction
Aspect: biological process
Evidence codes: IEA electronic annotation

Genes annotated directly (1):
- FOXJ1 (forkhead box J1): involved in, IEA
